Cell type: Lymphatic endothelial cells, Muscle
Species: Homo sapiens
Database: ScType database
Tissue: Muscle

Expressed markers (15):
NTS, TFF3, ASGR2, STAB2, IL7, PTX3, PIK3C2G, NALCN, CALHM6, CCL21, NHLRC1, P4HA3, C6orf141, ANKRD36BP2, PCLO
